# myosin light chain kinase activity

Organism: Bos taurus
Source: Gene Ontology annotations
Aspect: molecular function
Evidence codes: IBA biological aspect of ancestor; IEA electronic annotation

Catalysis of the reaction: ATP + myosin-light-chain = ADP + myosin-light-chain phosphate.

Genes annotated directly (2):
- MYLK2 (myosin light chain kinase 2): enables, IEA; IBA
- MYLK (myosin light chain kinase): enables, IEA; IBA

Identifier: GO:0004687
Synonyms: myosin-light-chain kinase activity
Parent terms: is a protein serine/threonine kinase activity
